Organism: Xenopus tropicalis
Source: Gene Ontology annotations
Aspect: biological process
Evidence codes: IBA biological aspect of ancestor; IEA electronic annotation; ISS sequence or structural similarity

Genes annotated directly (6):
- abcg8 (ATP binding cassette subfamily G member 8): acts upstream of or within, IEA | involved in, IBA
- cyp7a1 (cytochrome P450 family 7 subfamily A member 1): acts upstream of or within, IEA | involved in, IBA
- lamtor1 (late endosomal/lysosomal adaptor, MAPK and MTOR activator 1): acts upstream of or within, IEA; ISS
- ldah (lipid droplet associated hydrolase): acts upstream of or within, IEA | involved in, IBA
- soat1 (sterol O-acyltransferase 1): acts upstream of or within, IEA
- tmem97 (transmembrane protein 97): acts upstream of or within, ISS

Genes annotated directly: involved in, IBA (30):
- nr1h4 (nuclear receptor subfamily 1 group H member 4)
- LOC100488279 (pancreatic triacylglycerol lipase)
- pnlip (pancreatic lipase)
- nr1h5 (nuclear receptor subfamily 1, group H, member 5)
- abcg4 (ATP binding cassette subfamily G member 4)
- LOC394967 (pancreatic lipase)
- LOC100487482 (pancreatic triacylglycerol lipase)
- angptl3 (angiopoietin like 3)
- cyp39a1 (cytochrome P450 family 39 subfamily A member 1)
- cetp (cholesteryl ester transfer protein)
- lpl (lipoprotein lipase)
- LOC100489174 (pancreatic lipase-related protein 2)
- LOC100486017 (pancreatic triacylglycerol lipase)
- abcg1 (ATP binding cassette subfamily G member 1)
- lipg (lipase, endothelial)
- pnliprp1 (pancreatic lipase-related protein 1)
- pnliprp2 (pancreatic lipase-related protein 2)
- abcg5 (ATP binding cassette subfamily G member 5)
- mttp (microsomal triglyceride transfer protein, gene 1)
- npc1l1 (NPC1 like 1)
- cyp7b1 (cytochrome P450 family 7 subfamily B member 1)
- ldlr (low density lipoprotein receptor)
- nr1h2 (nuclear receptor subfamily 1 group H member 2)
- npc1
- apob (apolipoprotein B)
- ephx2 (epoxide hydrolase 2, cytoplasmic)
- pnliprp3 (pancreatic lipase-related protein 3)
- lipc (lipase C, hepatic type)
- pla2g12b (phospholipase A2 group XIIB)
- LOC100486161 (pancreatic triacylglycerol lipase)

GO term: cholesterol homeostasis
Any process involved in the maintenance of an internal steady state of cholesterol within an organism or cell.
Identifier: GO:0042632
Parent terms: is a sterol homeostasis
